Right Bundle Branch Block
Homo sapiens, Harmonizome dataset DisGeNET Gene-Disease Associations

Link: https://www.disgenet.org/browser/0/1/0/C0085615
Set type: disease
Association: gene-disease associations curated from genetic association studies
Measurement: genetic association by data aggregation from genome-wide association and other genetic association studies

Genes (39):
- ABCC9 (ATP binding cassette subfamily C member 9)
- AKAP9 (A-kinase anchoring protein 9)
- ATP6V1A (ATPase H+ transporting V1 subunit A)
- ATP6V1E1 (ATPase H+ transporting V1 subunit E1)
- BANF1 (barrier to autointegration nuclear assembly factor 1)
- CACNA1C (calcium voltage-gated channel subunit alpha1 C)
- CACNA2D1 (calcium voltage-gated channel auxiliary subunit alpha2delta 1)
- CACNB2 (calcium voltage-gated channel auxiliary subunit beta 2)
- CALCR (calcitonin receptor)
- CALM2 (calmodulin 2)
- CALR (calreticulin)
- DYSF (dysferlin)
- GNAI2 (G protein subunit alpha i2)
- GPD1L (glycerol-3-phosphate dehydrogenase 1 like)
- GYG1 (glycogenin 1)
- HAND1 (heart and neural crest derivatives expressed 1)
- HCN4 (hyperpolarization activated cyclic nucleotide gated potassium channel 4)
- JUP (junction plakoglobin)
- KCND3 (potassium voltage-gated channel subfamily D member 3)
- KCNE3 (potassium voltage-gated channel subfamily E regulatory subunit 3)
- KCNE5 (potassium voltage-gated channel subfamily E regulatory subunit 5)
- KCNJ8 (potassium inwardly rectifying channel subfamily J member 8)
- MYBPC3 (myosin binding protein C3)
- MYH7 (myosin heavy chain 7)
- PKP2 (plakophilin 2)
- PLEC (plectin)
- POMT2 (protein O-mannosyltransferase 2)
- PPP1CB (protein phosphatase 1 catalytic subunit beta)
- PSMB8 (proteasome 20S subunit beta 8)
- RANGRF (RAN guanine nucleotide release factor)
- SCN10A (sodium voltage-gated channel alpha subunit 10)
- SCN1B (sodium voltage-gated channel beta subunit 1)
- SCN2B (sodium voltage-gated channel beta subunit 2)
- SCN3B (sodium voltage-gated channel beta subunit 3)
- SCN5A (sodium voltage-gated channel alpha subunit 5)
- SLC6A8 (solute carrier family 6 member 8)
- SLMAP (sarcolemma associated protein)
- TNNI3K (TNNI3 interacting kinase)
- TRPM4 (transient receptor potential cation channel subfamily M member 4)
